# Translation inhibitors in chronically activated PDGFRA cells

Organism: Homo sapiens
Source: Harmonizome dataset WikiPathways Pathways 2024
Set type: pathway
Association: protein-pathway associations from curated pathways
Measurement: association by literature curation

Genes (46):
PDK1, MAP2K1, AKT1, MAP2K6, EIF4E, PIK3R3, MAPK14, RPS6KB1, CSNK2A1, AKT3, MAP2K2, EIF4G1, MAPK1, MAPK9, PIM2, PIK3R1, MAPK10, MAP2K5, EIF4A2, MAP2K7, PRKCA, MAPK3, PDCD4, EIF4EBP1, MAP2K4,
RPS6KB2, PRKACA, MAP2K3, EIF4B, PIK3CB, PRKCD, RPS6KA1, PIM1, PIK3R2, MAPK8, RPS6KA2, PIK3CA, EIF4G3, RPS6KA5, EIF4A1, AKT2, RPS6, MTOR, RPTOR, PIK3CG, RPS6KA4

Link: https://www.wikipathways.org/pathways/WP4566.html
